metanephric DCT cell differentiation
Rattus norvegicus, Gene Ontology annotations

The process in which relatively unspecialized cells acquire specialized structural and/or functional features that characterize the distal convoluted tubule cells of the metanephros as it progresses from its formation to the mature state.

Identifier: GO:0072240
Synonyms: metanephric distal convoluted tubule cell differentiation
Parent terms: is a DCT cell differentiation; part of metanephric distal convoluted tubule development
Aspect: biological process
Evidence codes: ISO sequence orthology; ISS sequence or structural similarity

Genes annotated directly (1):
- Pou3f3 (POU class 3 homeobox 3): involved in, ISS; ISO
